Organism: Homo sapiens
Source: Enrichr library ARCHS4 TFs Coexp
Set type: genes whose expression correlates most with the named gene across public RNA-seq samples
Resource: http://amp.pharm.mssm.edu/archs4

Genes (299):
ABCA7, ABTB1, AC018755.18, ADAM8, ADCY7, ADGRE1, ADGRE2, ADGRE3, ADGRE5, ADGRG3, AKNA, ALOX5, ANKRD13D, AOAH, AP5B1, APBB1IP, APOBEC3A, AQP9, ARAP1, ARHGAP25, ARHGAP27, ARHGAP30, ARHGAP4, ARHGAP45, ARHGAP9,
ARHGEF1, ARRB2, ATG16L2, B3GNT8, BCL3, BCL6, BST1, C10orf105, C19orf38, C3AR1, C5AR1, CCDC88B, CCR1, CCR3, CD14, CD300LB, CD4, CD53, CD68, CDC42SE1, CEACAM3, CEACAM4, CEBPB, CFP, CHST15,
CLEC12A, CLEC4E, CLEC7A, CORO1A, CORO7, COTL1, CPPED1, CSF1R, CSF2RB, CSF3R, CSK, CTDSP1, CTSS, CTSZ, CXCR1, CXCR2, CYBA, CYBB, CYBC1, CYTH4, DEF6, DENND3, DHX34, DOK3, DPEP2,
DYSF, EFHD2, EHBP1L1, EMILIN2, EVI2B, FAM157A, FAM78A, FCER1G, FCGR3A, FCGR3B, FCGRT, FCN1, FERMT3, FFAR2, FGD3, FGR, FKBP8, FLOT2, FMNL1, FPR1, FPR2, FRAT1, FRAT2, GLIPR2, GLT1D1,
GMIP, GNAI2, GPBAR1, GPSM3, GRB2, GRK2, GRK6, GRN, HCLS1, HK3, HLA-A, HLA-B, HLA-C, HLA-E, HLX, HRH2, ICAM3, IFI30, IFITM2, IFNGR2, IL17RA, IL1R2, IL6R, IMPDH1, IRF5,
ITGAM, ITGAX, ITGB2, ITM2B, JAML, KCNAB2, KCNQ1, KDM6B, LAPTM5, LCP1, LFNG, LGALS9, LILRA1, LILRA2, LILRA5, LILRA6, LILRB1, LILRB2, LILRB3, LIMD2, LITAF, LLNLF-173C4.2, LRCH4, LRP10, LRRC25,
LSP1, LST1, LYN, MAN2B1, MAP3K11, MAP3K3, MBOAT7, MEFV, MGAT1, MMP25, MNDA, MOB3A, MPEG1, MSRB1, MX2, MXD1, MYD88, MYO1F, MYO1G, MYO9B, NADK, NBEAL2, NCF1, NCF1B, NCF1C,
NCF2, NCF4, NFAM1, NINJ1, NLRC4, NOD2, NPL, NRROS, OGFR, OR52K3P, OSCAR, P2RY13, PARVG, PHC2, PHOSPHO1, PIK3CD, PIK3R5, PILRA, PLBD1, PLCB2, PLEKHO2, PPM1M, PPP1R18, PPP1R9B, PREX1,
PRKCD, PRMT2IP, PROK2, PSAP, PSTPIP1, PTAFR, PTPN6, PTPRJ, R3HDM4, RAB43, RAC2, RARA, RASGRP2, RASGRP4, RASSF2, RASSF5, RELT, RGS14, RGS19, RHOG, RIN3, RNASET2, RNF149, RNF166, RNPEPL1,
RP11-120K18.3, RP11-206L10.2, RP11-34P13.15, RP4-669L17.8, RPS6KA1, S100A9, S1PR4, SAP25, SBNO2, SECTM1, SELPLG, SEMA4A, SH3BP1, SH3BP2, SHKBP1, SIGLEC10, SIGLEC14, SIGLEC5, SIGLEC7, SIGLEC9, SIPA1, SIRPA, SIRPB1, SIRPB2, SLC11A1,
SLC12A9, SLC15A3, SLC43A2, SLC46A2, SLC6A6, SMAP2, SNAI3, STAT6, STK40, STX11, STXBP2, TBC1D10C, TBXAS1, TCIRG1, TFEB, TGFB1, THEMIS2, TLR2, TLR4, TLR8, TNFAIP2, TNFRSF10C, TNFRSF14, TNFRSF1A, TNFRSF1B,
TNFSF13, TOM1, TRAPPC14, TREM1, TRPM2, TSC22D4, TYK2, TYMP, TYROBP, UNC13D, UNC93B1, VASP, VAV1, VNN2, VSIR, WAS, WIPF1, XPO6, YPEL3, ZBTB7B, ZDHHC18, ZNF467, ZNF710, ZYX

Set: SPI1 human tf ARCHS4 coexpression
